# inverted papilloma

Organism: Rattus norvegicus
Source: Rat Genome Database disease ontology annotations
Evidence codes: ISO sequence orthology

A mucosal tumor of the urinary bladder or nasal cavity in which proliferating epithelium is invaginated beneath the surface and is more smoothly rounded than in other papillomas. (Stedman, 25th ed)

Genes annotated directly (4):
- Kdr (kinase insert domain receptor): ISO PMID:12541477
- Vegfa (vascular endothelial growth factor A): ISO PMID:12541477
- Hgf (hepatocyte growth factor): ISO PMID:22730814
- Cdkn1a (cyclin-dependent kinase inhibitor 1A): ISO PMID:19863319; ISO PMID:21608063

Identifier: DOID:3179
Synonyms: Inverted Papillomas; squamous cell inverted papilloma
Parent terms: is a papilloma
